# Mmb_323, allen brain

Organism: Homo sapiens
Source: Human Reference Atlas ASCT+B tables
Organ: allen brain
References: Siletti, Kimberly et al. 2022. "Transcriptomic diversity of cell types across the adult human brain." bioRxiv. https://doi.org/10.1101/2022.10.12.511898; https://doi.org/10.1101/2022.10.12.511898

Gene markers (3):
- RP11-284G10.1
- RP3-401D24.1
- TAC1 (tachykinin precursor 1)

Located in: hypothalamus
